Organism: Homo sapiens
Source: miEAA, miRTarBase mature

microRNAs (2):
hsa-miR-10b-5p, hsa-miR-218-5p

microRNA set: DDX58
